Gene set: Salivirus NG-J1 VP0
Species: Homo sapiens
Database: Enrichr library Virus-Host PPI P-HIPSTer 2020
Set type: human proteins that interact, or are predicted to interact, with a virus or viral protein
Resource: http://phipster.org/

Genes (11):
APP B2M BRCA1 CD8A FN1 GRB2 LILRB2 NPM1 SRC STAT1 STAT3
